increased thyroxine level
Mus musculus, Mouse Genome Informatics, Mammalian Phenotype annotations of single-gene genotypes

greater than the normal concentration of the major hormone derived from the thyroid gland; it normally affects cellular metabolism

Identifier: MP:0005470
Synonyms: increased T4 level; increased thyroxin level
Parent terms: is a abnormal thyroxine level; is a increased amino acid level
Child terms with annotated genes: increased circulating thyroxine level (15)

Genes whose perturbation gives this phenotype (5):
- Ccdc6 (coiled-coil domain containing 6): Ccdc6<tm1Afus>/Ccdc6<tm1Afus> PMID:25970781
- Dio1 (deiodinase, iodothyronine, type I): Dio1<tm1Vag>/Dio1<tm1Vag> PMID:16223863
- Dio2 (deiodinase, iodothyronine, type II): Dio2<tm1Vag>/Dio2<tm1Vag> PMID:11696583
- Ncoa1 (nuclear receptor coactivator 1): Ncoa1<tm1Bwo>/Ncoa1<tm1Bwo> PMID:10202153
- Thrb (thyroid hormone receptor beta): Thrb<tm1Few>/Thrb<tm1Few> PMID:10430610; Thrb<tm2Few>/Thrb<tm2Few> PMID:11274423; Thrb<tm2Few>/Thrb<+> PMID:11274423

Further genes annotated to more specific terms (11):
- Thra (thyroid hormone receptor alpha)
- Mlec (malectin)
- Gt(ROSA)26Sor (gene trap ROSA 26, Philippe Soriano)
- Ahcyl1 (S-adenosylhomocysteine hydrolase-like 1)
- Camsap3 (calmodulin regulated spectrin-associated protein family, member 3)
- Ddx42 (DEAD box helicase 42)
- Dhx33 (DEAH-box helicase 33)
- Gpd2 (glycerol phosphate dehydrogenase 2, mitochondrial)
- Zmynd11 (zinc finger, MYND domain containing 11)
- Agrp (agouti related neuropeptide)
- Skida1 (SKI/DACH domain containing 1)
